Organism: Homo sapiens
Source: miEAA, miRWalk GO mature

microRNAs (21):
- hsa-miR-1229-3p
- hsa-miR-125a-5p
- hsa-miR-148b-3p
- hsa-miR-155-5p
- hsa-miR-186-5p
- hsa-miR-191-5p
- hsa-miR-21-5p
- hsa-miR-214-3p
- hsa-miR-222-3p
- hsa-miR-224-5p
- hsa-miR-25-3p
- hsa-miR-26a-5p
- hsa-miR-335-5p
- hsa-miR-34a-5p
- hsa-miR-425-5p
- hsa-miR-486-5p
- hsa-miR-7-5p
- hsa-miR-877-3p
- hsa-miR-92a-3p
- hsa-miR-93-3p
- hsa-miR-98-5p

microRNA set: GO0032855 positive regulation of rac gtpase activity
